Organism: Caenorhabditis elegans
Source: Gene Ontology annotations
Aspect: biological process
Evidence codes: IDA direct assay; IMP mutant phenotype

Genes annotated directly (2):
- npr-22 (Neuropeptide receptor 22): involved in, IDA PMID:28847365
- lury-1 (LURY-1-2): involved in, IMP PMID:28847365

Further genes annotated to more specific terms (6):
nlp-14, unc-31, nlp-1, egl-21, flp-16, hid-1

GO term: negative regulation of feeding behavior
Any process that stops, prevents or reduces the frequency, rate or extent of feeding behavior.
Identifier: GO:2000252
Synonyms: negative regulation of behavioral response to food; negative regulation of behavioural response to food; negative regulation of feeding behaviour
Parent terms: is a negative regulation of behavior; is a regulation of feeding behavior
Regulates: negatively regulates feeding behavior
Child terms with annotated genes: negative regulation of eating behavior (6)
